Fukuyama congenital muscular dystrophy
Xenopus tropicalis, Alliance of Genome Resources disease annotations

A congenital muscular dystrophy-dystroglycanopathy type A that is characterized by muscle weakness, failure to thrive, severe intellectual and developmental disability, impaired vision and cardiac abnormalities and has material basis in mutation in the FKTN gene that produces the fukutin protein.

Identifier: DOID:0050559
Synonyms: FCMD; Fukuyama CMD; Fukuyama muscular dystrophy; Fukuyama Syndrome; Fukuyama type cerebromuscular dystrophy; Fukuyama type congenital muscular dystrophy
Parent terms: is a congenital muscular dystrophy-dystroglycanopathy type A
Evidence codes: IEA electronic annotation

Associated genes (2):
- dag1 (dystroglycan 1): marker via orthology, IEA based on DAG1 (Hsa)
- fktn (fukutin): marker via orthology, IEA based on FKTN (Hsa) | implicated via orthology, IEA based on FKTN (Hsa), Fktn (Mmu)
